regulation of interleukin-4 production
Homo sapiens, Harmonizome dataset GO Biological Process Annotations 2023

Any process that modulates the frequency, rate, or extent of interleukin-4 production. (Gene Ontology, GO_0032673)

Link: http://amigo.geneontology.org/amigo/term/GO_0032673
Set type: biological process
Association: gene-biological process associations from curated gene annotations
Measurement: association by literature curation

Genes (24):
CEBPB GATA3 LEF1 SYK RARA ZFPM1 SLC7A5 TNFSF4 FOXP3 CD28 NLRP3 FCER1G HAVCR2 PRKCZ HLA-E CD86 PRKCQ CD40LG CLECL1 DDIT3 ZP3 HLA-DRB1 IRF4 LGALS9
